Compounds and their targets, Probes & Drugs
Organism: Homo sapiens

LEU-LEU: SLC15A1 (cellular pActivity 4.1)
H-Trp-Tyr-OH: SLC15A1 (cellular pActivity 4.1)
H-Ala-Phe-OH: SLC15A1 (cellular pActivity 4.13)
VAL-VAL: SLC15A1 (cellular pActivity 4.16)
AMINOMETHYLBENZOIC ACID: SLC15A1 (inhibitor); SLC15A2 (inhibitor)
Prezatide: SLC15A2 (cellular pActivity 2.51)
PD159228: SLC15A2 (cellular pActivity 2.68)
GLYCYLGLYCINE: SLC15A2 (cellular pActivity 4.27); OR51E2 (cellular pActivity 4.96)
GLYCYL-SARCOSINE: SLC15A2 (cellular pActivity 4.3); SLC15A1
H-Asp-Gly-OH: SLC15A2 (cellular pActivity 4.34)
H-Phe-Phe-OH: SLC15A2 (cellular pActivity 4.43)
H-Lys-Ala-OH: SLC15A2 (cellular pActivity 4.51)
Cys-Gly: SLC15A2 (cellular pActivity 4.54)
H-Gly-Gly-Phe-OH: SLC15A2 (cellular pActivity 4.54)
H-Lys-Gly-OH: SLC15A2 (cellular pActivity 4.68)
Glycyltyrosine: SLC15A2 (cellular pActivity 4.85)
PD119121: SLC15A2 (cellular pActivity 4.85); SLC15A1 (cellular pActivity 6.7)
PD220038: SLC15A2 (cellular pActivity 5.0)
PD196935: SLC15A2 (cellular pActivity 5.1)
PD196716: SLC15A2 (cellular pActivity 5.16)
H-Ser-Ala-OH: SLC15A2 (cellular pActivity 5.16)
PD236672: SLC15A2 (cellular pActivity 5.22)
Glycyl-L-Leucine: SLC15A2 (cellular pActivity 5.22); SLC15A1 (cellular pActivity 4.16)
PD195844: SLC15A2 (cellular pActivity 5.52)
Lys[Z(NO2)]-Pro: SLC15A2 (inhibitor; biochemical pActivity 6.2); SLC15A1 (inhibitor; biochemical pActivity 5.15)
Lys[Z(NO2)]-Lys[Z(NO2)]: SLC15A2 (inhibitor; biochemical pActivity 8.0); SLC15A1 (inhibitor; biochemical pActivity 4.9)
[18F]FEPPG: SLC15A2; SLC15A1
AJ2-30: SLC15A4 (inhibitor; biochemical pActivity 5.74)
VB124: SLC16A1 (biochemical pActivity 4.52); SLC16A3 (biochemical pActivity 7.7; cellular pActivity 7.71)
N-Ethylretinamide: SLC16A1 (biochemical pActivity 7.59)
MCT-IN-1: SLC16A1 (biochemical pActivity 8.05; cellular pActivity 8.09); SLC16A3 (biochemical pActivity 7.85; cellular pActivity 7.85)
SYROSINGOPINE: SLC16A1 (cellular pActivity 5.6); SLC16A3 (cellular pActivity 8.2)
PD019363: SLC16A1 (cellular pActivity 6.3)
AZD3965: SLC16A1 (inhibitor; biochemical pActivity 8.49; cellular pActivity 7.91); SLC16A7 (inhibitor; biochemical pActivity 7.7); SLC16A3 (cellular pActivity 7.9)
BAY-8002: SLC16A1 (inhibitor; biochemical pActivity 8.65; cellular pActivity 7.07); SLC16A7 (inhibitor; biochemical pActivity 8.3)
BINDARIT: SLC16A3 (biochemical pActivity 4.52; cellular pActivity 4.52); FABP4 (binding agent; biochemical pActivity 4.72); CCL2 (inhibitor)
PD243459: SLC16A3 (biochemical pActivity 7.64; cellular pActivity 7.64); SLC16A1 (biochemical pActivity 8.1; cellular pActivity 8.1)
Coumarin343: SLC16A3 (cellular pActivity 6.14)
AC-73: SLC16A3 (cellular pActivity 9.0)
alpha-Ketoisocaproic acid: SLC16A7 (cellular pActivity 4.0)
